# Esophageal varices

Organism: Homo sapiens
Source: Enrichr library Rare Diseases AutoRIF ARCHS4 Predictions
Set type: genes associated with a disease
Resource: https://amp.pharm.mssm.edu/geneshot/

Genes (200):
TOM1, H6PD, OSCAR, ORM1, ABCD1, C6, GNAI2, MAN2B1, SLC15A3, CERS2, GYS2, CTDSP1, TNFRSF1A, C3P1, POR, ELF4, ANAPC2, C4A, EMILIN2, TGOLN2, HGD, TDO2, C8A, HPX, ANGPTL3,
C8B, PNPLA6, CTSD, FGB, SLCO1B1, SDS, CTSZ, EHBP1L1, EPHX1, ORM2, BCL3, SERPINF2, CEBPB, PLG, ALDH4A1, APOC4-APOC2, FURIN, FGA, TMBIM1, DPYS, TMEM127, CLCN7, AKR1C4, ZDHHC5, SQOR,
CFHR5, PLEKHO2, CYP2C8, C9, ALB, RP5-966M1.6, RPS6KA1, LRP10, PPP6R2, AMBP, NAGLU, MAT1A, CYP2C9, HSD17B6, HAO1, UGT2B7, RAB35, GRINA, ACSM5, SLC22A1, CHMP4B, TNFRSF1B, UGT1A4, HPD, OGFR,
ACADVL, ITIH4, SDF4, HP, SLCO2B1, PSAP, C1QC, IL13RA1, CPB2, FTCD, TNIP1, PLEKHM2, MBL2, APOC3, F9, PCK2, MAPKAPK2, ACSL1, GLYCTK, C4BPA, RAB5C, VTN, ISY1-RAB43, NFKB2, F7,
TBC1D2B, APOA5, KCNQ1, SLC66A2, F2, PPP6R1, ACAA1, UPF1, STXBP2, VASP, GJB1, ITIH3, AGXT, SBNO2, DNM2, GRN, CFB, FLII, CYP2D6, TPCN1, SIRPA, AFM, ICAM1, C1RL, SLC38A3,
KNG1, F11, TPP1, MTND4P20, RXRA, MOGS, PRODH2, FCGRT, ADH1A, PAH, SEPHS2, APOH, APOC2, MST1, MYO9B, STK40, ASL, C3, PARP10, UNC93B1, KHNYN, APOC1, CYP4A11, PROC, SERPINA1,
CD14, SLC2A2, EHD1, ARG1, NINJ1, CREG1, SAA4, FGG, ABCG8, MGAT1, TLN1, NUCB1, SERPINA4, PRKCD, ARAP1, TICAM1, ADH6, WDR81, TRIM25, SERPINC1, GAK, SEC16B, SELENOP, GAA, SPSB1,
SLC22A7, TNFRSF14, TYMP, ASGR2, STAT6, LAMP1, PACSIN2, NR1I2, HPN, MAP3K11, OSGIN1, LGALS9, C2, DPP7, CYP2E1, CYP27A1, CTSA, FGL1, HPR, SLC38A10, TCIRG1, EFHD2, CD68, ITIH1, ANXA11
